Transcription factor: HOXC11 (homeobox C11)
Species: Homo sapiens
Database: DoRothEA, low-confidence levels D and E
Confidence scale: A (highest, curated) to E (lowest, predicted from motifs or co-expression)

Confidence D, positive mode of regulation (13):
TERT, MTATP6P1, S100B, LCT, MCAT, ELAVL4, MIR34A, MTND2P28, ESR1, SLC25A12, NCOA1, PACERR, EEF1A1
